Organism: Danio rerio
Source: Alliance of Genome Resources disease annotations
Evidence codes: IEA electronic annotation

Associated genes (1):
- dnal1 (dynein, axonemal, light chain 1): implicated via orthology, IEA based on DNAL1 (Hsa)

Disease: primary ciliary dyskinesia 16
A primary ciliary dyskinesia that is characterized by autosomal recessive inheritance with absence of ciliary outer dynein arms, early infantile onset of respiratory distress, and variable occurrence of situs inversus and has material basis in homozygous mutation in the DNAL1 gene on chromosome 14q24.3.
Identifier: DOID:0110613
Synonyms: CILD16; primary ciliary dyskinesia 16 with or without situs inversus
Parent terms: is a primary ciliary dyskinesia
